Organism: Homo sapiens
Source: miEAA, GO Annotations indirect mature

microRNAs (135):
hsa-miR-1-3p, hsa-miR-100-5p, hsa-miR-106b-5p, hsa-miR-10a-5p, hsa-miR-10b-5p, hsa-miR-1185-5p, hsa-miR-122-5p, hsa-miR-1228-3p, hsa-miR-124-3p, hsa-miR-1273h-5p, hsa-miR-1281, hsa-miR-133a-3p, hsa-miR-145-3p, hsa-miR-149-3p, hsa-miR-155-3p, hsa-miR-17-5p, hsa-miR-188-5p, hsa-miR-1915-3p, hsa-miR-197-3p, hsa-miR-20a-5p, hsa-miR-20b-3p, hsa-miR-20b-5p, hsa-miR-21-5p, hsa-miR-2114-3p, hsa-miR-223-3p,
hsa-miR-29a-5p, hsa-miR-30b-3p, hsa-miR-30b-5p, hsa-miR-3137, hsa-miR-3138, hsa-miR-3151-3p, hsa-miR-3155a, hsa-miR-3155b, hsa-miR-3160-3p, hsa-miR-3160-5p, hsa-miR-3174, hsa-miR-3179, hsa-miR-3187-3p, hsa-miR-3191-5p, hsa-miR-3192-3p, hsa-miR-3192-5p, hsa-miR-324-5p, hsa-miR-326, hsa-miR-330-5p, hsa-miR-335-5p, hsa-miR-34a-5p, hsa-miR-3605-5p, hsa-miR-3606-3p, hsa-miR-3679-5p, hsa-miR-3685,
hsa-miR-3686, hsa-miR-3689a-3p, hsa-miR-3689b-3p, hsa-miR-3689c, hsa-miR-3689d, hsa-miR-377-5p, hsa-miR-3936, hsa-miR-411-5p, hsa-miR-4435, hsa-miR-4487, hsa-miR-4520-3p, hsa-miR-4524a-3p, hsa-miR-4524b-3p, hsa-miR-455-3p, hsa-miR-4633-3p, hsa-miR-4652-3p, hsa-miR-4661-3p, hsa-miR-4701-5p, hsa-miR-4714-3p, hsa-miR-4716-5p, hsa-miR-4726-3p, hsa-miR-4728-5p, hsa-miR-4732-5p, hsa-miR-4743-3p, hsa-miR-4755-3p,
hsa-miR-4778-3p, hsa-miR-4780, hsa-miR-4781-3p, hsa-miR-484, hsa-miR-497-5p, hsa-miR-513a-3p, hsa-miR-513c-3p, hsa-miR-516b-5p, hsa-miR-518c-5p, hsa-miR-519d-3p, hsa-miR-548s, hsa-miR-558, hsa-miR-588, hsa-miR-593-3p, hsa-miR-6071, hsa-miR-6086, hsa-miR-6134, hsa-miR-623, hsa-miR-6499-3p, hsa-miR-6500-5p, hsa-miR-6516-5p, hsa-miR-659-3p, hsa-miR-663a, hsa-miR-6747-5p, hsa-miR-6761-3p,
hsa-miR-6764-3p, hsa-miR-6764-5p, hsa-miR-6779-5p, hsa-miR-6780a-5p, hsa-miR-6780b-3p, hsa-miR-6782-5p, hsa-miR-6785-5p, hsa-miR-6795-3p, hsa-miR-6799-5p, hsa-miR-6807-5p, hsa-miR-6823-3p, hsa-miR-6823-5p, hsa-miR-6824-3p, hsa-miR-6825-3p, hsa-miR-6826-3p, hsa-miR-6828-3p, hsa-miR-6831-3p, hsa-miR-6832-5p, hsa-miR-6840-3p, hsa-miR-6851-5p, hsa-miR-6864-5p, hsa-miR-6866-3p, hsa-miR-6874-5p, hsa-miR-6875-3p, hsa-miR-6880-5p,
hsa-miR-6883-5p, hsa-miR-7106-5p, hsa-miR-7515, hsa-miR-7847-3p, hsa-miR-8064, hsa-miR-8071, hsa-miR-877-3p, hsa-miR-892a, hsa-miR-92a-1-5p, hsa-miR-93-5p

microRNA set: regulation of muscle contraction (GO:0006937)
